Gene set: protein kinase C binding (GO:0005080)
Species: Danio rerio
Database: FishEnrichr library GO Molecular Function 2018
Set type: genes annotated to a Gene Ontology molecular function

Genes (15):
cavin2b dact1 dact2 dact3a pard6a pard6b pard6ga pard6gb pick1 pkp2 rack1 si:ch211-13f8 si:ch211-168f7 si:dkey-121a11 sqstm1
